# DMRT3 (doublesex and mab-3 related transcription factor 3)

Organism: Homo sapiens
Source: ChEA3 tissue library, pancreas
Content: genes co-expressed with the factor in samples of this tissue

Co-expressed genes (300):
CNR1, BCAM, FAM181A, MED15P8, MARK2P11, NEFL, PPDPFL, FRZB, RP11-555K2.1, KCNJ18, CALML3, NOTCH3, SAGE1, CPS1, IGHVII-44-2, NRARP, RP4-761I2.5, SAT1, LRAT, EPPK1, FAT2, HOXB1, GSTA3, RPRM, AC009477.7,
RP11-555K2.2, WNT3A, LA16C-2F2.5, RASSF10, IGHV7-40, DBX1, MAP3K19, SERPINB3, SOX21, DRC1, RP11-666A20.3, CFAP77, CTB-47B8.5, IGHVIV-44-1, HOXD1, CIMIP2B, HOXA4, IGFBP2, CBLIF, CRISPLD1, PCDH19, C2orf69P3, CLIC5, LL22NC03-24A12.9, LAMB4,
HS6ST2, ANKRD66, FGF21, HOXA1, GFRA1, MAF, QRFPR, CNGA4, SOX3, IRX4, NF1P10, BMP3, IGDCC3, SLCO1C1, TEX26, AC009336.19, NELL2, WDR38, RP11-364B14.3, TYRL, PRKG2, NEUROD4, HES5, QRSL1P1, CYP4F27P,
SOX2, KCTD15, SERPINB13, CTD-2135J3.4, KRTAP1-3, C1QL2, CLIC6, ADARB2, FZD10, THSD4, GALNT16, GPR141, POLD2P1, IGF2, CT83, CIMAP3, GLB1, NRXN3, HR, PHOX2B, HMX1, CFAP100, HOXD4, PDE11A, GPC4,
CFAP126, RP11-373A6.1, ZNF750, PLTP, RP11-754I20.1, KRT17, MARCKS, PLEKHG4, ARHGAP42P2, VIT, HOXD3, MEGF8, NOTCH1, VIPR2, PLCL1, P2RX4, SERPINF1, SHANK2, FOXJ1, HOXA5, PPP6R2P1, PALM, CELSR2, HES1, VCX,
MOCOS, DPYSL5, VANGL2, SLC15A2, SP6, SPAG6, STC2, RARB, CNTN2, AC013403.13, ZMYM3, MOXD1, ABHD17AP6, AC096582.8, CDH3, SP8, OR5AW1P, CPZ, YAP1, AGR3, RBMXP4, TUBB2B, GRIN3B, PRM1, ZNF219,
OR8K4P, SYNPR, SLC7A5, FREM2, RIMS4, LRRC73, ITM2A, BAGE5, TEKT2, PPP1R3B, RP11-167P22.5, EMID1, GDF3, FAM216B, IL20, TLCD4, MSI1, POU3F4, PRDM13, MKRN4P, ADGRL3, NHLH1, POU3F2, SOX1, DLL1,
GALM, MLLT1, CADM4, HLA-U, HOXC5, KSR1, SPINT1, CBARP, UNCX, HABP2, TYRO3, TP63, HOXA3, AKAP14, RP11-374M1.11, RP11-104C4.4, ANKRD9, RP11-49I11.3, SPMIP6, LLGL1, GATA4, RP11-261C10.8, ZBBX, ZFP36L1, TNPO1P2,
CIMIP1, FAM171A2, HOXC4, RHOV, SLC17A8, RFX4, BNIP5, KIF26A, TGM1, CNOT6LP1, IER5L, DSC3, CFAP52, TPBG, NR2F6, DGKZP1, FASN, PTPRS, TMEM47, CRABP1, PATZ1, ZNF474, CCDC97, WFDC2, CFAP276,
RP11-344E13.1, CBX4, CCDC60, TFAP2B, ATF3, HSPA8P13, ZIC1, CELSR1, RP11-433A19.2, GDF15, FAR2P4, ROR2, NKX2-1, NF1P8, RP5-961K14.1, IRF2BPL, C22orf15, ISX, SOX14, LRCH2, DSC2, SOX12, IFT140, SALL1, RBM46,
PDE3A, F8A2, PRR5-ARHGAP8, LTBP4, FOXA1, AC115115.4, KRT83, TMEM94, FAM131B, FZD2, ZFP36L2, ZNF764, ARMC3, CECR2, PCDHA11, KRT17P3, RP11-495P10.9, ARID3A, NPY5R, SBK1, STMN4, B4GALT1, LAMB2, GAA, SLC6A9,
SLC6A15, AC138647.1, CFAP90, RNF44, KRT17P6, AUTS2, GPR50, OTP, NEUROG1, CT45A5, TRIB3, AGRN, DNM1P50, MID1IP1, RP11-288C17.1, LRRC4B, ADAMTS7, ASS1P11, MAN2B1, EVX2, GOLGA2P10, WDR86, HNRNPA0, MEX3B, KLHL13
